Prominent scrotal raphe
Homo sapiens, Human Phenotype Ontology gene annotations

Increased size of the ridge of tissue that extends along the midline of the scrotum.

Identifier: HP:0003246
Synonyms: Prominent perineal raphe
Parent terms: is a Abnormal scrotum morphology

Genes with this phenotype in their diseases (1):
- FGFR2 (fibroblast growth factor receptor 2): Cutis gyrata-acanthosis nigricans-craniosynostosis syndrome (ORPHA:1555, frequent); Beare-Stevenson cutis gyrata syndrome (OMIM:123790, 1/1)
